# interleukin-6 binding (GO:0019981)

Organism: Homo sapiens
Source: miEAA, GO Annotations indirect mature

microRNAs (184):
hsa-miR-4778-5p hsa-miR-134-5p hsa-let-7a-5p hsa-miR-590-3p hsa-miR-619-5p hsa-miR-2355-3p hsa-miR-367-3p hsa-miR-548o-5p hsa-miR-548ae-3p hsa-miR-4703-5p hsa-miR-6809-3p hsa-miR-4782-5p hsa-miR-5706 hsa-miR-451a hsa-miR-6073 hsa-miR-6507-3p hsa-miR-5589-3p hsa-miR-6074 hsa-miR-4328 hsa-miR-548w hsa-miR-548ah-3p hsa-miR-4722-3p hsa-miR-3908 hsa-miR-548bb-5p hsa-miR-510-3p
hsa-miR-548h-5p hsa-miR-192-5p hsa-miR-676-3p hsa-miR-6790-3p hsa-miR-548ap-5p hsa-miR-2052 hsa-miR-1304-3p hsa-miR-1277-3p hsa-miR-4473 hsa-miR-25-3p hsa-miR-548a-5p hsa-miR-6764-5p hsa-miR-548b-5p hsa-miR-219a-1-3p hsa-miR-1184 hsa-miR-3164 hsa-miR-548am-5p hsa-miR-548ay-3p hsa-miR-5680 hsa-miR-124-3p hsa-miR-202-3p hsa-miR-4501 hsa-miR-512-3p hsa-miR-548j-5p hsa-miR-1537-3p
hsa-miR-548aj-3p hsa-miR-6509-5p hsa-miR-6747-3p hsa-miR-515-5p hsa-miR-548ab hsa-miR-4695-3p hsa-miR-1307-3p hsa-miR-363-3p hsa-miR-509-5p hsa-miR-3177-5p hsa-miR-7151-3p hsa-miR-142-3p hsa-miR-6840-3p hsa-miR-221-5p hsa-miR-4738-3p hsa-miR-4678 hsa-miR-548x-3p hsa-miR-548aq-5p hsa-miR-7156-3p hsa-miR-6821-3p hsa-miR-548d-5p hsa-miR-6833-3p hsa-miR-302c-3p hsa-miR-548y hsa-miR-329-3p
hsa-miR-3619-3p hsa-miR-548j-3p hsa-miR-92b-3p hsa-miR-548i hsa-miR-548aq-3p hsa-miR-1303 hsa-miR-519e-5p hsa-miR-5197-5p hsa-miR-5688 hsa-miR-5695 hsa-miR-190a-3p hsa-miR-362-3p hsa-miR-548at-3p hsa-miR-223-5p hsa-miR-223-3p hsa-miR-4284 hsa-miR-8054 hsa-miR-3118 hsa-miR-4650-3p hsa-miR-4458 hsa-let-7f-5p hsa-miR-1277-5p hsa-miR-509-3-5p hsa-miR-516b-5p hsa-miR-653-5p
hsa-miR-126-5p hsa-miR-548au-5p hsa-miR-5582-3p hsa-miR-603 hsa-miR-4768-5p hsa-miR-3942-5p hsa-miR-6727-3p hsa-miR-4795-3p hsa-miR-4729 hsa-miR-331-5p hsa-miR-6890-3p hsa-miR-570-3p hsa-miR-4418 hsa-miR-4500 hsa-miR-4766-3p hsa-miR-548p hsa-miR-23a-3p hsa-miR-5011-5p hsa-miR-519d-5p hsa-miR-488-5p hsa-miR-449b-3p hsa-let-7e-5p hsa-miR-190a-5p hsa-miR-630 hsa-miR-6741-3p
hsa-miR-6504-3p hsa-miR-34c-5p hsa-miR-892a hsa-miR-335-3p hsa-miR-34a-5p hsa-miR-548ak hsa-miR-548l hsa-miR-495-3p hsa-miR-4638-5p hsa-let-7c-3p hsa-miR-511-3p hsa-miR-1915-3p hsa-miR-20b-3p hsa-miR-520f-3p hsa-miR-4726-3p hsa-miR-559 hsa-miR-548ae-5p hsa-let-7g-5p hsa-miR-32-5p hsa-miR-6867-5p hsa-miR-215-5p hsa-miR-4789-5p hsa-miR-6820-3p hsa-miR-548ad-5p hsa-let-7d-5p
hsa-let-7c-5p hsa-miR-615-3p hsa-miR-190b-5p hsa-miR-548ay-5p hsa-miR-4661-5p hsa-miR-335-5p hsa-miR-4529-5p hsa-miR-548c-5p hsa-miR-1292-3p hsa-miR-7852-3p hsa-miR-4252 hsa-miR-4438 hsa-miR-92a-3p hsa-miR-4272 hsa-miR-3924 hsa-miR-34b-3p hsa-miR-4793-5p hsa-miR-4753-3p hsa-miR-4330 hsa-let-7i-5p hsa-miR-548as-5p hsa-miR-3137 hsa-miR-548ar-5p hsa-miR-548k hsa-miR-6807-5p
hsa-miR-548am-3p hsa-miR-8485 hsa-miR-125b-5p hsa-miR-4804-3p hsa-miR-3941 hsa-miR-98-5p hsa-miR-548av-5p hsa-miR-4720-3p hsa-let-7b-5p
